Biofilm-1 iModulon
Synechococcus elongatus PCC 7942, iModulonDB, dataset elprecise300

Category: uncharacterized
Method: independent component analysis of an RNA expression compendium
Expression variance explained: 0.49%

Member genes:
- Synpcc7942_1128
- Synpcc7942_1132
- Synpcc7942_1133
- Synpcc7942_1134
- Synpcc7942_1798
